lung saccule development (GO:0060430)
Homo sapiens, miEAA, GO Annotations indirect mature

microRNAs (26):
- hsa-miR-502-5p
- hsa-miR-186-3p
- hsa-miR-607
- hsa-miR-6826-5p
- hsa-miR-4762-5p
- hsa-miR-6841-3p
- hsa-miR-1305
- hsa-miR-5699-3p
- hsa-miR-4421
- hsa-miR-516a-3p
- hsa-miR-516b-3p
- hsa-miR-335-3p
- hsa-miR-6748-3p
- hsa-miR-4705
- hsa-miR-216b-5p
- hsa-miR-1283
- hsa-miR-511-5p
- hsa-miR-7162-5p
- hsa-miR-7152-5p
- hsa-miR-7705
- hsa-miR-6830-3p
- hsa-miR-1915-5p
- hsa-miR-3671
- hsa-miR-3977
- hsa-miR-2115-5p
- hsa-miR-335-5p
